Organism: Xenopus tropicalis
Source: Alliance of Genome Resources disease annotations
Evidence codes: IEA electronic annotation

Associated genes (5):
- mpv17l (MPV17 mitochondrial membrane protein-like): implicated via orthology, IEA based on SYM1 (Sce)
- LOC100497159 (mpv17-like protein 2): implicated via orthology, IEA based on SYM1 (Sce)
- mpv17l2 (MPV17 mitochondrial membrane protein-like 2): implicated via orthology, IEA based on SYM1 (Sce)
- dguok (deoxyguanosine kinase): implicated via orthology, IEA based on DGUOK (Hsa), Dguok (Rno)
- mpv17 (mitochondrial inner membrane protein MPV17): implicated via orthology, IEA based on Mpv17 (Mmu), SYM1 (Sce)

Disease: mitochondrial DNA depletion syndrome 3
A mitochondrial DNA depletion syndrome that is characterized by onset in infancy of progressive liver failure and neurologic abnormalities, hypoglycemia, and increased lactate in body fluids, and has material basis in autosomal recessive inheritance of homozygous or compound heterozygous mutation in the deoxyguanosine kinase gene on chromosome 2p13.
Identifier: DOID:0080121
Synonyms: mitochondrial DNA depletion syndrome 3 (hepatocerebral type); mitochondrial DNA depletion syndrome 3, hepatocerebral; MTDPS3
Parent terms: is a autosomal recessive disease; is a mitochondrial DNA depletion syndrome; is a hepatic encephalopathy
